Myostatin-related muscle hypertrophy ORPHA:275534
Homo sapiens, Enrichr library Orphanet Augmented 2021

Set type: genes associated with a disease
Resource: http://www.orphadata.org/

Genes (101):
- COL3A1 (collagen type III alpha 1 chain)
- RCAN2 (regulator of calcineurin 2)
- BOC (BOC cell adhesion associated, oncogene regulated)
- CASQ1 (calsequestrin 1)
- MYF5 (myogenic factor 5)
- H1-9P (H1.9 linker histone, pseudogene)
- COX7A1 (cytochrome c oxidase subunit 7A1)
- CASQ2 (calsequestrin 2)
- PDE1A (phosphodiesterase 1A)
- MYBPC1 (myosin binding protein C1)
- DHRS7C (dehydrogenase/reductase 7C)
- CHRNA1 (cholinergic receptor nicotinic alpha 1 subunit)
- SGCD (sarcoglycan delta)
- HSPB6 (heat shock protein family B (small) member 6)
- MSTN (myostatin)
- MEGF10 (multiple EGF like domains 10)
- LRRC30 (leucine rich repeat containing 30)
- SMPX (small muscle protein X-linked)
- SMAD9 (SMAD family member 9)
- CFL2 (cofilin 2)
- FGF7 (fibroblast growth factor 7)
- PDLIM3 (PDZ and LIM domain 3)
- AKAP6 (A-kinase anchoring protein 6)
- FAM13C (family with sequence similarity 13 member C)
- MYH8 (myosin heavy chain 8)
- RBFOX1 (RNA binding fox-1 homolog 1)
- GLRB (glycine receptor beta)
- RPL7P3 (ribosomal protein L7 pseudogene 3)
- ACTN2 (actinin alpha 2)
- CRYAB (crystallin alpha B)
- LRRC66 (leucine rich repeat containing 66)
- YIPF7 (Yip1 domain family member 7)
- MYH2 (myosin heavy chain 2)
- GAS1 (growth arrest specific 1)
- PTPRQ (protein tyrosine phosphatase receptor type Q)
- SFRP4 (secreted frizzled related protein 4)
- TMEM100 (transmembrane protein 100)
- PRRX1 (paired related homeobox 1)
- RXRG (retinoid X receptor gamma)
- KLHL40 (kelch like family member 40)
- TBX15 (T-box transcription factor 15)
- FIBIN (fin bud initiation factor homolog)
- HSPB7 (heat shock protein family B (small) member 7)
- ANK2 (ankyrin 2)
- PABPC5 (poly(A) binding protein cytoplasmic 5)
- ISLR (immunoglobulin superfamily containing leucine rich repeat)
- SLN (sarcolipin)
- MYOD1 (myogenic differentiation 1)
- CACNA1S (calcium voltage-gated channel subunit alpha1 S)
- IP6K3 (inositol hexakisphosphate kinase 3)
- MYH7 (myosin heavy chain 7)
- HSPB2 (heat shock protein family B (small) member 2)
- LRRC17 (leucine rich repeat containing 17)
- CAV3 (caveolin 3)
- PCDHB4 (protocadherin beta 4)
- EBF3 (EBF transcription factor 3)
- MYL3 (myosin light chain 3)
- DUSP26 (dual specificity phosphatase 26)
- FRZB (frizzled related protein)
- HSPB3 (heat shock protein family B (small) member 3)
- ATP1A2 (ATPase Na+/K+ transporting subunit alpha 2)
- MYF6 (myogenic factor 6)
- IGFBP5 (insulin like growth factor binding protein 5)
- PRKG1 (protein kinase cGMP-dependent 1)
- GUCY1A2 (guanylate cyclase 1 soluble subunit alpha 2)
- SGCB (sarcoglycan beta)
- CMYA5 (cardiomyopathy associated 5)
- ARPP21 (cAMP regulated phosphoprotein 21)
- SYNPO2 (synaptopodin 2)
- HHATL (hedgehog acyltransferase like)
- PPP1R3C (protein phosphatase 1 regulatory subunit 3C)
- THSD1 (thrombospondin type 1 domain containing 1)
- MYH1 (myosin heavy chain 1)
- FNDC5 (fibronectin type III domain containing 5)
- COX6A2 (cytochrome c oxidase subunit 6A2)
- PDZRN3 (PDZ domain containing ring finger 3)
- TMEM47 (transmembrane protein 47)
- SGCG (sarcoglycan gamma)
- MYMK (myomaker, myoblast fusion factor)
- ITGA7 (integrin subunit alpha 7)
- TCEAL7 (transcription elongation factor A like 7)
- CACNG1 (calcium voltage-gated channel auxiliary subunit gamma 1)
- PCDHB7 (protocadherin beta 7)
- MYOG (myogenin)
- ASB5 (ankyrin repeat and SOCS box containing 5)
- CACNA2D1 (calcium voltage-gated channel auxiliary subunit alpha2delta 1)
- GFRA1 (GDNF family receptor alpha 1)
- MAB21L1 (mab-21 like 1)
- MYL1 (myosin light chain 1)
- GALNT15 (polypeptide N-acetylgalactosaminyltransferase 15)
- KLHL41 (kelch like family member 41)
- SGCA (sarcoglycan alpha)
- DOK5 (docking protein 5)
- LRRC39 (leucine rich repeat containing 39)
- LMOD1 (leiomodin 1)
- VGLL2 (vestigial like family member 2)
- SMYD1 (SET and MYND domain containing 1)
- VEGFD (vascular endothelial growth factor D)
- PLPPR4 (phospholipid phosphatase related 4)
- DDR2 (discoidin domain receptor tyrosine kinase 2)
- MYOZ2 (myozenin 2)
